ZNF8 (Homo sapiens): relations recorded in curated interaction databases

ZNF8 interacts with ACAD11 (BioGRID) [PMID 33961781]; AP1M1 (IntAct/BioGRID) [PMID 32296183]; CBX3 (IntAct/BioGRID) [PMID 21888893, 34079125]; CBX5 (IntAct/BioGRID) [PMID 20562864]; CCND1 (BIND) [PMID 15231748]; CHMP1A (BioGRID) [PMID 33961781]; CUL3 (BioGRID) [PMID 35563538]; DCTN1 (BIND) [PMID 15231748]; DLK1 (BIND) [PMID 15231748]; FBLN2 (BioGRID) [PMID 33961781]; FBLN5 (BioGRID) [PMID 33961781]; FBN2 (BIND) [PMID 15231748]; H2BC10 (IntAct/BioGRID) [PMID 25281560, 34079125]; H2BC4 (IntAct/BioGRID) [PMID 25281560, 34079125]; H2BC6 (IntAct/BioGRID) [PMID 25281560, 34079125]; H2BC7 (IntAct/BioGRID) [PMID 25281560, 34079125]; H2BC8 (IntAct/BioGRID) [PMID 25281560, 34079125]; H3-3A (BioGRID) [PMID 36089195]; H3-3B (BioGRID) [PMID 36089195]; H3C1 (BioGRID) [PMID 36089195]; H3C10 (BioGRID) [PMID 36089195]; H3C11 (BioGRID) [PMID 36089195]; H3C12 (BioGRID) [PMID 36089195]; H3C2 (BioGRID) [PMID 36089195]; H3C3 (BioGRID) [PMID 36089195].
ZNF8 interacts with H3C4 (BioGRID) [PMID 36089195]; H3C6 (BioGRID) [PMID 36089195]; H3C7 (BioGRID) [PMID 36089195]; H3C8 (BioGRID) [PMID 36089195]; HDAC1 (BioGRID) [PMID 34709266]; INTS12 (BioGRID) [PMID 33961781]; KCNA4 (BioGRID) [PMID 33961781]; KDM1A (BioGRID) [PMID 34709266]; LRP1B (BioGRID) [PMID 33961781]; LTBP4 (BioGRID) [PMID 33961781]; MAD2L1 (BioGRID) [PMID 33961781]; MANF (BioGRID) [PMID 33961781]; MCRS1 (IntAct/BioGRID) [PMID 32296183]; METTL15 (BioGRID) [PMID 33961781]; MRRF (BioGRID) [PMID 33961781]; NOTCH2 (BIND) [PMID 15231748]; NUDCD2 (BioGRID) [PMID 32665550]; NXF1 (BioGRID) [PMID 22658674]; PHF21A (BioGRID) [PMID 34709266]; PKN2 (BioGRID) [PMID 33961781]; PTX3 (BioGRID) [PMID 33961781]; RCOR1 (BioGRID) [PMID 34709266]; SHMT2 (BioGRID) [PMID 22658674]; SIRT1 (BioGRID) [PMID 33961781]; SMAD1 (BIND/HPRD) [PMID 12370310, 15231748].
ZNF8 interacts with SMAD2 (HPRD) [PMID 12370310]; SMAD3 (HPRD) [PMID 12370310]; SMAD4 (HPRD) [PMID 12370310]; SMAD5 (BIND/HPRD) [PMID 12370310, 15231748]; SMAD9 (BIND) [PMID 15231748]; SMARCAD1 (BioGRID) [PMID 21549307]; TIMM50 (BioGRID) [PMID 33961781]; TRIM28 (BioGRID) [PMID 31753913, 33961781, 35271311]; TRIM39 (BioGRID) [PMID 33961781]; VIRMA (BioGRID) [PMID 29507755]; VWCE (IntAct/BioGRID) [PMID 28514442, 33961781]; WEE1 (BioGRID) [PMID 35271311]; ZNF114 (IntAct/BioGRID) [PMID 32296183]; ZNF330 (BioGRID) [PMID 34079125].